InterPro Predicted Protein Domain Annotations
Organism: Homo sapiens
Source: Harmonizome
Protein domains predicted for gene products based on sequence similarity to known domain signatures

## Glutamate/phenylalanine/leucine/valine dehydrogenase
Genes: GLUD1, GLUD2

## Membrane attack complex component/perforin/complement C9
Genes: C6, C7, C8A, C8B, C9

## Voltage-dependent anion-selective channel protein 3
Genes: VDAC3

## V-ATPase proteolipid subunit C, eukaryotic
Genes: ATP6V0C

## Ribosomal protein S17
Genes: MRPS17, RPS11

## ER membrane protein complex subunit 6
Genes: EMC6

## Signal recognition particle, SRP14 subunit
Genes: SRP14

## Nucleoredoxin-like protein 2
Genes: NXNL2

## Dishevelled-related protein
Genes: DIXDC1, DVL1, DVL2, DVL3

## Mediator complex, subunit Med12
Genes: MED12, MED12L

## Antithrombin-III
Genes: SERPINC1

## TATA element modulatory factor 1 DNA binding
Genes: TMF1

## Fatty acid desaturase, type 1, core
Genes: SCD, SCD5

## Small-subunit processome, Utp21
Genes: WDR36

## Ribosomal protein S16
Genes: MRPS16

## Vitellinogen, open beta-sheet
Genes: APOB

## ATPase, F0 complex, B chain/subunit B/MI25
Genes: ATP5PB

## SAB domain
Genes: EPB41, EPB41L1, EPB41L2, EPB41L3

## Bromodomain adjacent to zinc finger domain protein 2A
Genes: BAZ2A

## Succinate dehydrogenase, flavoprotein subunit
Genes: SDHA

## Growth hormone secretagogue receptor type 1
Genes: GHSR, MLNR

## Survival motor neuron
Genes: SMN1, SMNDC1

## Ribosomal protein S6e
Genes: RPS6

## D site-binding protein
Genes: DBP

## Heat shock protein Hsp90, conserved site
Genes: HSP90AA1, HSP90AB1, HSP90B1

## Voltage-dependent calcium channel, L-type, alpha-1 subunit
Genes: CACNA1C, CACNA1D, CACNA1F, CACNA1S

## Myeloid transforming gene-related protein-1 (MTGR1)
Genes: CBFA2T2

## Transmembrane protein 182
Genes: TMEM182

## NADH-ubiquinone oxidoreductase, subunit 10
Genes: NDUFB10

## Carboxyl transferase
Genes: ACACA, ACACB, MCCC2, PCCB

